# PD229530

Organism: Homo sapiens
Source: Probes & Drugs

Targets (5):
- ALDH1A1 (aldehyde dehydrogenase 1 family member A1): biochemical pActivity 4.42
- AMPC: biochemical pActivity 4.0
- FFP: biochemical pActivity 4.05
- MAPT (microtubule associated protein tau): biochemical pActivity 4.85
- TGR: biochemical pActivity 6.15
